Organism: Homo sapiens
Source: Enrichr library Rummagene kinases
Set type: gene sets mined from supplementary tables of open-access papers
Resource: https://rummagene.com/

Genes (15):
- ANKRD26 (ankyrin repeat domain 26)
- APC (APC regulator of Wnt signaling pathway)
- ARID1A (AT-rich interaction domain 1A)
- ARID1B (AT-rich interaction domain 1B)
- ARID2 (AT-rich interaction domain 2)
- ARID5B (AT-rich interaction domain 5B)
- ASXL1 (ASXL transcriptional regulator 1)
- ASXL2 (ASXL transcriptional regulator 2)
- ATM (ATM serine/threonine kinase)
- B2M (beta-2-microglobulin)
- BCL2 (BCL2 apoptosis regulator)
- BCL6 (BCL6 transcription repressor)
- BCOR (BCL6 corepressor)
- BCORL1 (BCL6 corepressor like 1)
- BIRC3 (baculoviral IAP repeat containing 3)

Gene list: PMC8670244-12885 2021 9076 MOESM2 ESM.xlsx-NGS panel-ABL1 ABL1
Study: PMC8670244
